Scimitar anomaly
Homo sapiens, Human Phenotype Ontology gene annotations

Right pulmonary venous return to the inferior vena cava.

Identifier: HP:0011626
Synonyms: Pulmonary venolobar syndrome; Scimitar syndrome
Parent terms: is a Partial anomalous pulmonary venous return

Genes with this phenotype in their diseases (4):
- WT1 (WT1 transcription factor): Meacham Winn Culler Syndrome (OMIM:608978, 1/13)
- KMT2D (lysine methyltransferase 2D): Kabuki syndrome 1 (OMIM:147920, 1/30)
- MYRF (myelin regulatory factor): cardiac-urogenital syndrome (OMIM:618280, 2/2)
- KDM6A (lysine demethylase 6A): Kabuki syndrome 1 (OMIM:147920, 1/30)
